hsa-miR-297
Homo sapiens, Harmonizome dataset TargetScan Predicted Conserved microRNA Targets

microRNA 297. microRNAs (miRNAs) are short (20-24 nt) non-coding RNAs that are involved in post-transcriptional regulation of gene expression in multicellular organisms by affecting both the stability and translation of mRNAs. miRNAs are transcribed by RNA polymerase II as part of capped and polyadenylated primary transcripts (pri-miRNAs) that can be either protein-coding or non-coding. The primary transcript is cleaved by the Drosha ribonuclease III enzyme to produce an approximately 70-nt stem-loop precursor miRNA (pre-miRNA), which is further cleaved by the cytoplasmic Dicer ribonuclease to generate the mature miRNA and antisense miRNA star (miRNA*) products. The mature miRNA is incorporated into a RNA-induced silencing complex (RISC), which recognizes target mRNAs through imperfect base pairing with the miRNA and most commonly results in translational inhibition or destabilization of the target mRNA. The RefSeq represents the predicted microRNA stem-loop. [provided by RefSeq, Sep 2009] (NCBI Entrez Gene Database, 100126354)

Link: http://www.targetscan.org/cgi-bin/targetscan/vert_70/targetscan.cgi?mirg=hsa-miR-297
Set type: microRNA
Association: target gene-microRNA associations predicted using conserved miRNA seed sequences
Measurement: association by computational motif search

Genes (129):
OPA1, DNMT3A, ORMDL2, GRB2, F8, ANO4, TFAP2B, NSD2, ZFX, CPSF2, ARHGEF33, SPACA1, ETF1, OST4, PRDM2, ILDR2, NRXN1, AGO3, ELOA, NEUROD2, SLCO3A1, GLCCI1, AZIN1, SMOC2, NTRK3,
VASH2, SIPA1L2, MTREX, DUSP16, CCDC85C, ACLY, LRCH1, DENND5B, KLHL29, LUC7L3, RIC3, TTC9, NCOA1, USP49, FBXW2, SLC26A7, CAMTA2, CCNT2, NRCAM, GABRB3, PPP2R5C, ATRN, TNK1, IGFBP5, TCEA1,
YPEL5, CDK14, CHIC1, QRICH1, FGF5, ARHGAP42, MICOS10, PITPNB, KANK4, FBXL20, SETD6, RNF220, PATL1, CADM2, NR3C2, SNAP91, TCEAL8, EXPH5, ZNF711, CNBP, SYNC, GRHL1, HS6ST1, RARB, CAMK1,
CCNY, NHLH1, R3HDM2, SOX12, LHFPL2, PGM3, FNDC3B, INTS6, NEUROD1, FAM120C, PPP4R3A, C11orf91, CDK13, CREBRF, ZSWIM6, SLC12A5, TENM2, SLAIN2, RBM24, ZFP36L1, CRIM1, MBNL2, ATP6V0A2, RIC8B, GABRB2,
KRIT1, KCNN3, KMT5A, CSRNP3, TRIQK, XRRA1, CISD3, WBP1, ATF7, ZNF704, PICALM, ASH1L, ZFAND5, EXOC5, EEF2K, ITGB8, ARHGEF12, METTL8, CELF2, ARRDC3, FBXO45, AFF4, SLC1A2, MCTP2, UBN2,
BCL11B, PDK3, AFF2, TNRC6B
